PMC3435504-msb201237-s2.xls-Supp Table 4c-TFDP2 TFDP2
Homo sapiens, Enrichr library Rummagene transcription factors

Study: PMC3435504
Set type: gene sets mined from supplementary tables of open-access papers
Resource: https://rummagene.com/

Genes (405):
THBS1, ASXL2, TMEM38B, GLUL, SRSF2, GSPT1, UBFD1, SHMT2, PPP2R5A, YEATS4, CBR3, NOD1, CDC25A, BRD7, SRRM1, POLE, VAMP5, ETFA, RPN2, TMEM59, ZIC1, H2AZ1, ZFP36L2, MCUR1, CCND1,
HSPG2, COL1A1, H2BC13, GINS3, METTL4, CALHM2, PTPN12, ALG8, KIF18A, TRIM28, E2F5, MCM4, IFT81, PAXBP1, BACH1, UCK2, MSH6, MCM6, FBXL12, FKBP9, TMEM109, ANGPTL2, ARGLU1, FKBP14, NUP205,
MIS12, CCN1, DHX15, ANXA4, NFYC, TROAP, KIF18B, ZCCHC8, GPNMB, CBX3, MTHFD1, HOXA10, FGF22, POLR3E, ZXDC, GSTK1, SCO2, RGS16, GMNN, MEX3C, OLFML3, RRM2, TEFM, SLC4A2, ZMIZ1,
MDK, DONSON, MORC2, GOLGA4, E2F3, SLC3A2, PLSCR1, TMEM243, MAN1C1, NAT9, RBBP4, MRPS16, ABCF2-H2BK1, LGALS1, ZNF267, HNRNPAB, ARID5A, CDC45, KLF12, HNRNPA1, SCAF11, APOC1, SFT2D2, CLK3, COQ2,
CDC6, SLC61A1, PXDC1, CREB5, NAB1, CTNNAL1, RNF216, LRRC42, DPP3, RPS6KB1, NUP155, USP39, NT5DC2, EEF1D, CHAF1A, PXMP2, ACAA2, HNRNPA1L2, NRBF2, NFYA, SERF2, RAE1, CCNE2, ABCD3, KIN,
CDT1, LMNB1, SS18, ASL, ONECUT2, JUNB, GCLM, DHX9, ZWINT, AIDA, AURKA, SPRY2, SP3, UNG, BHLHE41, LYPLA1, GBE1, SNX5, MAN1B1, PSMD13, TRNAU1AP, HES1, METTL18, PRR14, FKBP10,
RBL1, PMP22, HMGA2, N4BP1, PIM1, KPNB1, GGH, ABCF2, C8orf44-SGK3, IL4R, FOXM1, MCM9, SRPRA, SERPINB6, PRKDC, TEAD4, ERBIN, H2AZ2, USP8, POLR1E, GLCE, KANK2, DERL2, AATF, JADE1,
OSTM1, EXO1, SLC22A4, CENPQ, RASSF1, NUP50, NUCLEOLIN, FNBP1L, MAN2A1, SSR4, BTG3, RPA1, PGD, P3H4, RDX, RNF130, PBK, PPP2R5C, SLC39A1, SIVA1, ANP32E, CANX, RSU1, CEP170, TRAM1,
NRP1, DDB2, ACTN4, TOR4A, SF3A2, TFDP3, SMC6, YBX1, SOCS3, GID8, SGK3, DESI1, CPEB3, SERBP1, RMI1, HNRNPA1L3, AUP1, KLHL7, BLM, VGLL4, CEP83, CEP112, CHSY1, UBE2D1, ATP6V0E1,
SNX24, HNRNPK, POU3F2, ANP32B, DUSP1, IGFBP3, CTNNA1, TFDP1, OXA1L, KIF15, EP300, RELB, TIGAR, B4GALT4, H2AC4, EHD4, SYNE2, EOGT, PPP6C, MCM5, TMX1, TSR1, GPN3, NUP54, AHCY,
TP53, ZCCHC10, RPA2, SNAI1, DNMBP, HS1BP3, MYB, P4HA1, FYN, DSN1, EXT2, PCNA, ZNF212, ANKHD1, HELLS, GINS1, ARHGAP19, TGFB1, BUB3, CENPU, SPHK1, OIP5, HLCS, SMC1A, ACSF2,
CCNB1, HMGN1, TIPIN, SLC35D1, SLC25A37, NFIL3, SNRPF, SLC1A5, CDKN1A, FMO4, NDC80, LHFPL2, POLA1, H2AC8, TASOR, CD47, DTL, ADAM9, POLA2, CREBZF, NUSAP1, MAPK7, PABPC3, IFT57, MCM2,
CDK2AP2, TBXAS1, SMC3, CLPX, AGFG1, HNRNPA2B1, CPNE1, DARS2, RPL7A, EFNB2, MCM3, UFD1, GOLPH3L, NUBP1, TDG, CAV1, SRSF1, NOTCH3, TACC3, TLCD3A, DUSP6, NIPBL, NFATC2IP, FADD, MINDY2,
HNRNPH1, ELF4, DAZAP1, NUP107, GLT8D1, IGF1R, CHPF, PPM1G, SFMBT1, TXNDC5, CEBPG, STEAP3, PBX3, TLE3, ATAD2, UBE2J1, APEX2, MOSPD1, PLPP1, TFAM, LRRC59, PABPC1, PLXND1, CHEK2, LSM7,
NBEAL2, WEE1, KDELR1, NSMCE4A, SLC38A10, DDX39A, IRS2, HAUS2, ANKHD1-EIF4EBP3, MAT2A, METRN, ARHGAP5, COMMD4, EGR1, NASP, HNRNPU, RAB5IF, POLR3D, E2F8, NAP1L1, DRC9, NIPSNAP2, DOK1, ODC1, HDLBP,
DAG1, TEAD1, DBF4, RFC5, EMG1, MCM7, WDR5B, ELL2, YTHDC1, AZIN1, MEX3D, MANF, SSR3, EZH2, PLCB3, CAPRIN1, DNMT1, THOC6, RCAN1, IDE, CASP8AP2, TMEM106C, CHST2, TICAM2, EIF4E2,
PGPEP1, MCM10, ENO1, PSMB2, NADK
